abnormal brain morphology
Rattus norvegicus, Rat Genome Database, Mammalian Phenotype annotations

any structural anomaly of the brain, one of the two components of the central nervous system and the center of thought and emotion; controls coordination, bodily activities and the interpretation of information from the senses (sight, hearing, smell, etc.)

Identifier: MP:0002152
Synonyms: abnormal brain structure; brain structure abnormalities
Parent terms: is a abnormal nervous system morphology
Child terms with annotated genes: abnormal brain size (10); abnormal forebrain morphology (15); abnormal hindbrain morphology (5); abnormal brain development (4); abnormal brain ventricular system morphology (8); abnormal brainstem morphology (4); abnormal brain white matter morphology (4); cerebral edema (1); brain lesion (4)

Genes whose perturbation gives this phenotype (1):
- Ar (androgen receptor): PMID:17490813

Further genes annotated to more specific terms (28):
- Lrrk2 (leucine-rich repeat kinase 2)
- Ercc6 (ERCC excision repair 6, chromatin remodeling factor)
- Wwox (WW domain-containing oxidoreductase)
- Pink1 (PTEN induced kinase 1)
- Depdc5 (DEP domain containing 5, GATOR1 subcomplex subunit)
- L1cam (L1 cell adhesion molecule)
- Slc9a6 (solute carrier family 9 member A6)
- Cit (citron rho-interacting serine/threonine kinase)
- Hvcn1 (hydrogen voltage-gated channel 1)
- Cyfip1 (cytoplasmic FMR1 interacting protein 1)
- Bckdk (branched chain ketoacid dehydrogenase kinase)
- Cdkn1b (cyclin-dependent kinase inhibitor 1B)
- Aspa (aspartoacylase)
- Wfs1 (wolframin ER transmembrane glycoprotein)
- Mecp2 (methyl CpG binding protein 2)
- Atrn (attractin)
- Tmem67 (transmembrane protein 67)
- Nr4a1 (nuclear receptor subfamily 4, group A, member 1)
- Ngly1 (N-glycanase 1)
- Ccdc39 (coiled-coil domain 39 molecular ruler complex subunit)
- Tg (thyroglobulin)
- Bscl2 (BSCL2 lipid droplet biogenesis associated, seipin)
- Pclo (piccolo (presynaptic cytomatrix protein))
- Unc5c (unc-5 netrin receptor C)
- Eml1 (EMAP like 1)
- Csf1r (colony stimulating factor 1 receptor)
- Dcx (doublecortin)
- Dop1a (DOP1 leucine zipper like protein A)
